Gene list: metanephric glomerular epithelial cell development
Species: Homo sapiens
Database: Harmonizome dataset GO Biological Process Annotations 2015
Description: The process whose specific outcome is the progression of a metanephric glomerular epithelial cell over time, from its formation to the mature structure. Metanephric glomerular epithelial cells are specialized epithelial cells that form part of the metanephric glomerulus; there are two types, metanephric glomerular parietal epithelial cells and metanephric glomerular visceral epithelial cells. (Gene Ontology, GO_0072313)
Link: http://amigo.geneontology.org/amigo/term/GO:0072313
Set type: biological process

Genes (2):
- LAMB2 (laminin subunit beta 2)
- NPHS2 (NPHS2 stomatin family member, podocin)
